# Chromosome 27

Organism: Gallus gallus
Source: miEAA, miRBase Chromosomes precursor

microRNAs (12):
gga-mir-10a, gga-mir-12254, gga-mir-12255, gga-mir-12256, gga-mir-12257, gga-mir-1735, gga-mir-196-1, gga-mir-6547, gga-mir-6573, gga-mir-6644-2, gga-mir-6663, gga-mir-6695
